GO term: proteoglycan metabolic process
Species: Rattus norvegicus
Database: Gene Ontology annotations
Description: The chemical reactions and pathways involving proteoglycans, any glycoprotein in which the carbohydrate units are glycosaminoglycans.
Identifier: GO:0006029
Synonyms: proteoglycan metabolism
Parent terms: is a glycoprotein metabolic process
Child terms with annotated genes: proteoglycan biosynthetic process (59); proteoglycan catabolic process (22); heparan sulfate proteoglycan metabolic process (39); heparin proteoglycan metabolic process (16); keratan sulfate proteoglycan metabolic process (6); chondroitin sulfate proteoglycan metabolic process (32); dermatan sulfate proteoglycan metabolic process (13)
Aspect: biological process
Evidence codes: IDA direct assay; IEA electronic annotation; ISO sequence orthology

Genes annotated directly (5):
- Adamts12 (ADAM metallopeptidase with thrombospondin type 1 motif, 12): involved in, IEA; ISO
- Adamts17 (ADAM metallopeptidase with thrombospondin type 1 motif, 17): involved in, IEA
- Adamts7 (ADAM metallopeptidase with thrombospondin type 1 motif, 7): involved in, IEA; ISO
- B4galt7 (beta-1,4-galactosyltransferase 7): involved in, ISO
- Ppard (peroxisome proliferator-activated receptor delta): involved in, IDA PMID:17140817

Genes annotated directly: acts upstream of or within, ISO (5):
- Bmp2 (bone morphogenetic protein 2)
- Col11a1 (collagen type XI alpha 1 chain)
- Col2a1 (collagen type II alpha 1 chain)
- Ihh (Indian hedgehog signaling molecule)
- Naglu (N-acetyl-alpha-glucosaminidase)

Further genes annotated to more specific terms (83):
Acan Adamts20 Adamts4 Angpt1 Arsb B3galt6 B3gat1 B3gat2 B3gat3 B3gnt7 B4galt4 Bpnt2 Btk Cant1 Chpf Chpf2 Chst1 Chst10 Chst11 Chst12 Chst13 Chst14 Chst3 Chst6 Chst7
Chst8 Chst9 Chsy1 Chsy3 Csgalnact1 Csgalnact2 Dse Dsel Ext1 Ext2 Extl1 Extl3 Fam20b Galns Galnt3 Glb1 Glce Gns Gpc1 Gusb Hexa Hexb Hgsnat Hpse Hs2st1
Hs3st1 Hs3st2 Hs3st3a1 Hs3st3b1 Hs3st4 Hs3st5 Hs3st6 Hs6st1 Hs6st2 Hs6st3 Hyal1 Hyal4 Ids Idua Igf1 Lipc Ndst1 Ndst2 Ndst3 Ndst4 Pxylp1 Sgsh Slc10a7 Slc35b2 Slc35d1
Slc35d2 Sulf1 Sulf2 Ugdh Ust Vangl2 Xylt1 Xylt2
